# DMXL1

Organism: Homo sapiens
Source: miEAA, NPInter precursor

microRNAs (6):
hsa-mir-196a-2 hsa-mir-24-1 hsa-mir-411 hsa-mir-137 hsa-mir-206 hsa-mir-32
